Relations of Homo sapiens PSTK in curated interaction databases, through Pathway Commons

PSTK interacts with FANCD2 (BioGRID) [PMID 31180492]; NAA10 (BioGRID) [PMID 33417976]; SPIN3 (BioGRID) [PMID 33417976]; TXLNG (BioGRID) [PMID 33417976]; USP40 (BioGRID) [PMID 35605301].